Organism: Xenopus tropicalis
Source: Gene Ontology annotations
Aspect: molecular function
Evidence codes: IBA biological aspect of ancestor; IEA electronic annotation; ISS sequence or structural similarity

Genes annotated directly (3):
- cyb561d1 (cytochrome b561 family member D1): enables, IEA
- cyb561d2 (cytochrome b561 family member D2): enables, IEA
- cybrd1 (cytochrome b reductase 1): enables, IEA; ISS; IBA

GO term: transmembrane ascorbate ferrireductase activity
Oxidation of Fe(3+) to Fe(2+) on the outer side of a membrane coupled to the reduction of L-ascorbate to monodehydro-L-ascorbate radical on the inner side of a membrane. Electrons get transferred across the membrane during the reaction.
Identifier: GO:0140571
Synonyms: ascorbate-cytochrome b5 reductase activity; L-ascorbate-cytochrome-b5 reductase activity; L-ascorbate:ferricytochrome-b5 oxidoreductase activity
Parent terms: is a oxidoreduction-driven active transmembrane transporter activity; is a oxidoreductase activity, acting on metal ions
